# normal growth on tetracycline

Organism: Schizosaccharomyces pombe
Source: PomBase single-locus phenotype annotations

A phenotype in which vegetative cell population growth is normal (i.e. indistinguishable from wild type) in a medium containing tetracycline.

Genes whose perturbation gives this phenotype (1):
- pma1 (P3-type proton ATPase Pma1): pma1-1 (amino_acid_mutation, Not assayed or wild type, cell growth assay) PMID:2832071

Identifier: FYPO:0001438
Synonyms: normal cell population growth in presence of tetracycline; normal cell population growth on tetracycline; normal vegetative cell population growth on tetracycline
Parent terms: is a normal vegetative cell population growth
